Organism: Homo sapiens
Source: Enrichr library Rummagene kinases
Set type: gene sets mined from supplementary tables of open-access papers
Resource: https://rummagene.com/

Genes (89):
- ABL2 (ABL proto-oncogene 2, non-receptor tyrosine kinase)
- AKT3 (AKT serine/threonine kinase 3)
- ALK (ALK receptor tyrosine kinase)
- AR (androgen receptor)
- ARHGAP35 (Rho GTPase activating protein 35)
- AURKA (aurora kinase A)
- AXL (AXL receptor tyrosine kinase)
- BCL6 (BCL6 transcription repressor)
- BCL9 (BCL9 transcription coactivator)
- BCR (BCR activator of RhoGEF and GTPase)
- BTK (Bruton tyrosine kinase)
- CARD11 (caspase recruitment domain family member 11)
- CCND1 (cyclin D1)
- CCNE1 (cyclin E1)
- CD79B (CD79b molecule)
- COP1 (COP1 E3 ubiquitin ligase)
- DDR2 (discoidin domain receptor tyrosine kinase 2)
- DNMT1 (DNA methyltransferase 1)
- DOT1L (DOT1 like histone lysine methyltransferase)
- EIF4A2 (eukaryotic translation initiation factor 4A2)
- ELF3 (E74 like ETS transcription factor 3)
- EPHA7 (EPH receptor A7)
- ERBB2 (erb-b2 receptor tyrosine kinase 2)
- ERBB3 (erb-b2 receptor tyrosine kinase 3)
- ERBB4 (erb-b2 receptor tyrosine kinase 4)
- ETV5 (ETS variant transcription factor 5)
- EWSR1 (EWS RNA binding protein 1)
- FGF19 (fibroblast growth factor 19)
- FGF3 (fibroblast growth factor 3)
- FGF4 (fibroblast growth factor 4)
- FGFR1 (fibroblast growth factor receptor 1)
- FGFR2 (fibroblast growth factor receptor 2)
- FOXA1 (forkhead box A1)
- GATA3 (GATA binding protein 3)
- GNA13 (G protein subunit alpha 13)
- GNAS (GNAS complex locus)
- HOXB13 (homeobox B13)
- IGF1R (insulin like growth factor 1 receptor)
- IKBKE (inhibitor of nuclear factor kappa B kinase subunit epsilon)
- IKZF3 (IKAROS family zinc finger 3)
- JAK1 (Janus kinase 1)
- JAK3 (Janus kinase 3)
- KDM5A (lysine demethylase 5A)
- LYN (LYN proto-oncogene, Src family tyrosine kinase)
- MAP3K13 (mitogen-activated protein kinase kinase kinase 13)
- MAPK3 (mitogen-activated protein kinase 3)
- MCL1 (MCL1 apoptosis regulator, BCL2 family member)
- MDM4 (MDM4 regulator of p53)
- MECOM (MDS1 and EVI1 complex locus)
- MED12 (mediator complex subunit 12)
- MET (MET proto-oncogene, receptor tyrosine kinase)
- MGAM (maltase-glucoamylase)
- MLLT10 (MLLT10 histone lysine methyltransferase DOT1L cofactor)
- MSI2 (musashi RNA binding protein 2)
- MTOR (mechanistic target of rapamycin kinase)
- NCOA3 (nuclear receptor coactivator 3)
- NCSTN (nicastrin)
- NOTCH1 (notch receptor 1)
- NOTCH2 (notch receptor 2)
- NOTCH3 (notch receptor 3)
- NOTCH4 (notch receptor 4)
- NTRK1 (neurotrophic receptor tyrosine kinase 1)
- NUF2 (NUF2 component of NDC80 kinetochore complex)
- PAK1 (p21 (RAC1) activated kinase 1)
- PGBD5 (piggyBac transposable element derived 5)
- PIK3CA (phosphatidylinositol-4,5-bisphosphate 3-kinase catalytic subunit alpha)
- PIK3CB (phosphatidylinositol-4,5-bisphosphate 3-kinase catalytic subunit beta)
- PLCG1 (phospholipase C gamma 1)
- PPM1D (protein phosphatase, Mg2+/Mn2+ dependent 1D)
- PRKCI (protein kinase C iota)
- PTPN1 (protein tyrosine phosphatase non-receptor type 1)
- RET (ret proto-oncogene)
- RIT1 (Ras like without CAAX 1)
- ROS1 (ROS proto-oncogene 1, receptor tyrosine kinase)
- RPS6KB2 (ribosomal protein S6 kinase B2)
- RPTOR (regulatory associated protein of MTOR complex 1)
- RUNX1T1 (RUNX1 partner transcriptional co-repressor 1)
- SETBP1 (SET binding protein 1)
- SETD1A (SET domain containing 1A, histone lysine methyltransferase)
- SETDB1 (SET domain bifurcated histone lysine methyltransferase 1)
- SF3B1 (splicing factor 3b subunit 1)
- SMARCE1 (SWI/SNF related BAF chromatin remodeling complex subunit E1)
- SMYD3 (SET and MYND domain containing 3)
- SOX2 (SRY-box transcription factor 2)
- SOX9 (SRY-box transcription factor 9)
- STAT6 (signal transducer and activator of transcription 6)
- UBR5 (ubiquitin protein ligase E3 component n-recognin 5)
- WHR1 (winged helix repair factor 1)
- XPO1 (exportin 1)

Gene list: PMC7994904-42003 2021 1929 MOESM3 ESM.xlsx-Supplement3-DuplicatesRemoved-ABL1 ABL1
Study: PMC7994904
